Organism: Homo sapiens
Source: DISEASES (Jensen lab), knowledge channel; confidence from 1 to 5

Genes annotated directly: confidence 5, MedlinePlus (9):
- GLUD1 (glutamate dehydrogenase 1)
- HADH (hydroxyacyl-CoA dehydrogenase)
- SLC16A1 (solute carrier family 16 member 1)
- HNF4A (hepatocyte nuclear factor 4 alpha)
- UCP2 (uncoupling protein 2)
- ABCC8 (ATP binding cassette subfamily C member 8)
- GCK (glucokinase)
- HNF1A (HNF1 homeobox A)
- KCNJ11 (potassium inwardly rectifying channel subfamily J member 11)

Term: hyperinsulinemic hypoglycemia
A carbohydrate metabolic disorder that involves low blood glucose resulting from an excess of insulin.
Identifier: DOID:13317
Synonyms: autosomal recessive hyperinsulinism; familial hyperinsulinism with pancreatic nesidioblastosis; hyperinsulinemia hypoglycemia of infancy; hyperinsulinemic hypoglycemia of infancy; infancy hyperinsulinemia hypoglycemia; islet cell hyperplasia
Parent terms: is a hypoglycemia
